Organism: Danio rerio
Source: FishEnrichr library Anatomy GeneRIF
Set type: genes linked to the term through PubMed papers that mention both

Genes (10):
crip2, has2, 192346, actc2, bmp4, nr2f1a, fbn3, cemip2, npnta, tmsb4x

Gene set: endocardial cushion
